# Vanillic acid

Organism: Homo sapiens
Source: DSigDB
Evidence: text mining of abstracts

Genes named with it (3):
- BBS9 (Bardet-Biedl syndrome 9): PMID 23200381, 21574401, 23711150, 24927419, 24741159, 19819093
- MPO (myeloperoxidase): PMID 22613201, 20522963, 22921251, 22475000, 24720993
- TYR (tyrosinase): PMID 23578833, 21732721, 24557876, 20482617, 20482617, 22474950
